Organism: Homo sapiens
Source: Harmonizome dataset JASPAR Predicted Human Transcription Factor Targets 2025
Set type: transcription factor
Association: target gene-transcription factor associations predicted using known transcription factor binding site motifs
Measurement: association by computational motif search

Genes (2500):
H4C15, H3C7, LILRB1, FANCM, EDNRB, PCGF3, TVP23C-CDRT4, MRPL4, SH3BGRL, LCA5, ISY1-RAB43, CEP44, SLC9A7, UGT2B17, H2AC11, SLC23A1, ANKRD37, ZNF564, KRT5, USF1, REG4, PPIL3, ITLN1, ASDURF, COL15A1,
CRLF2, MEIG1, STK24, LPO, ETFDH, PAX1, ZNF14, CGN, DMD, ZNRF2, ERBB2, NEGR1, ZIM3, ZBTB35, PSMA7, OMD, SPRR2F, PSMD4, IFIT1, PSMA2, MRPL32, GPHN, AFDN, STAT2, RBM41,
KBTBD12, TNFRSF10B, MACC1, ARTN, DCLRE1C, COQ5, ANTXR2, CLEC1B, PRR3, FKBP3, IL6R, HMSD, SENP1, TAF11L14, DNPEP, IRF2, IZUMO1, MIA3, MRPL30, TRIM2, NLGN4X, GTF2IRD2B, CMTR2, BUB1, TMEM202,
LBR, TPSB2, SPDYE8, OR5B12, SPRY3, TRIM16, PTK2, CREB3L4, NUP107, TNFSF10, PMM1, SSX7, E4F1, KAT7, RAB33B, BRDT, GOSR2, FPGT-TNNI3K, MMGT1, PRRG2, SLC39A13-AS1, TMEM39B, CEP70, FBXO8, RPS4Y2,
RTP4, ELAVL2, SEC23B, FAR2, IFITM2, PEX12, RIC8B, HSDL2, PRDM9, CMPK2, MICAL3, NTRK3, PRAMEF14, PRAMEF13, UBA6, DLGAP5, GRK3, YOD1, PIGBOS1, TRNT1, IL5RA, UGT3A2, PIGB, CSNK1G1, ELOF1,
STPG2, BCAS3, USP33, TMEM244, DPPA3, OPN3, FEZF2, PRR32, OCM, COX17, KRT6B, KRT6C, KRT6A, ZNF207, SEC14L2, WDR19, SEC61G, ZNF783, FMR1, SPA17, FA2H, NOS1AP, H2AC14, MRPL24, CNTNAP5,
GHITM, HMMR, NUDCD2, GRAP2, LIN9, ALDH1A1, PARP14, OR4X1, CLDN10, SERPINB10, TSTD1, CHIT1, ZNF786, CASC3, CLEC1A, SH2D3C, VWC2, RPL15, SNX5, CFAP61, GTF2H2, GGACT, DDX18, IFNK, ARSK,
SKIC3, TMEM268, TRAPPC8, SDE2, H2AC19, ZSCAN5B, CD52, ZNF30, KLHL24, WDR70, LAYN, MRPS23, RNF19A, CNTF, BCAT1, TBX3, SLC35H1, ESCO2, PTRH2, BOLA1, H2AC21, OLFML2B, PPP1R26, MED19, LMO3,
PROC, PSMD6, MAJIN, SDF2, SPINT2, PDGFRA, PSMD14, WFDC11, STAG2, AP1AR, PPP1R2B, SLC16A14, TLN1, ZCCHC3, AXDND1, ZC3HAV1, DOK2, IL18RAP, L1TD1, PCED1A, STAU2, MCM8, CMC4, GDF5, NPY1R,
FAM117A, SLPI, SLC39A8, HOXB8, TCF7L2, PJA2, DUSP19, BFAR, PARN, RAD54L2, TAF13, HMGN5, MDN1, BTN3A3, KIF18A, METTL15, ATF4, KRTAP10-7, NIF3L1, SCNN1G, RHOXF1, LUZP4, CHAMP1, SETD6, PWP1,
ETS1, NDUFA9, AKAP3, RDM1, GATB, SPRR2E, PTGES2, CD36, PRAMEF8, SPANXB1, SMIM30, TRAF1, IDS, PSPN, SSX3, MBOAT1, PGA4, PGA5, PALS1, OR10A6, DORIP1, GJD3, RIC3, ZFP14, H2BC4,
HSFX4, UBL5, FBXL12, BET1, SEM1, AGBL2, RPS4Y1, KRT23, CUTA, BROX, KGD4, BLOC1S2, CARD16, MRPL44, HOXD3, RPS15A, PDAP1, BUD31, MRPL39, ARHGEF12, ADA, LRIG3, PRDM1, THRAP3, ZFYVE1,
TMED10, COA6, KRT2, POLN, HAUS3, TENT5A, GGA2, FBXW9, KLF6, ADAM29, DKK4, RPP30, HRNR, LIG4, ABHD13, HTR2B, ZNF350, LRIF1, EXD2, GOT1L1, SLCO1C1, TMEM106B, UBL7, NBAS, SLC4A7,
OTOGL, CCDC69, CCNL1, ACKR4, GLRA3, ACBD3, DHDDS, TP63, CYP1B1, FCGR2B, FCGR2C, KRT12, KCTD6, TRAPPC12, BNIP2, SLC17A3, RAB27A, CBLN2, CD274, PRPH2, PIGV, DPPA4, SF3B4, ALAS2, PCDH17,
SELENOP, NT5C3A, H2BC14, LIMK1, DPP4, ABCG2, SDR42E1, CT45A8, BORA, MZT1, ETV7, ANTXR1, PDCD1LG2, TXLNG, ATAD2, LIPF, DRG2, PLXNC1, CABLES1, OCLN, ASIC5, GDI2, CIART, ZFP42, RBSN,
TMEM200B, PRLR, OARD1, LIAT1, ANXA3, CHMP4B, SLC35F1, HNRNPR, SKP1, NIBAN3, CHLSN, YPEL1, DYNLRB1, PCDH15, SRRM2, MYOF, PGAP6, PDILT, RNF139, KRTAP5-11, PPARGC1A, PEX11G, RIN2, ACP7, GPRC6A,
RPS15, DCAF8L2, ISCA2, TMEM168, NOXRED1, TIA1, SBDS, ATIC, RERG, DAZAP2, RPS4X, LY6E, HENMT1, CEP290, TMTC3, DPEP2, RHOU, CARD6, TMEM265, ANXA2R, ANGPT1, SH3BP5L, MOBP, LAMB3, ARPC3,
FEM1C, MED13, ARL9, ST18, ABCB4, ATP11B, RRS1, COL25A1, PCDHA8, ATP6V0A2, ACOX3, GSDME, TSLIG3B, KRTAP22-2, ECM2, AK1, VAMP7, UBN1, OR7C2, FATE1, ABCA1, ANKMY2, KCNH8, SLC18A1, MAP2K3,
KCNG4, TFPI2, PPP1CB, STK36, RNF25, SMPD3, SUPT6H, MECP2, H2BC11, KLRF2, ZC3H4, NFIA, ABCB1, FBXO48, ACOT1, SLC35A5, MPZ, SEC23A, ADGRA3, ACAA2, PDPK1, CFAP57, PHYHIP, MITD1, SMKR1,
FGF14, GBP7, GPR85, LZTS1, ZNF514, LCA5L, FUT9, BRMS1L, EFCAB13, CAMSAP3, P2RX3, CFAP68, ABCC10, ST20-MTHFS, FAM47B, PSMD7, NECTIN2, ZNF280A, TRIM60, WNK3, CD48, PLAAT3, PLSCR4, MS4A18, ZFAND2A,
GPR171, COG7, CTNNB1, HOMER3, SETX, SGO1, FGFBP2, SLC4A5, KIF5C, SEMA6C, TMEM80, IL22, GARIN6, RAB23, GLB1L3, LHFPL1, ANKRD35, SPATA2, SETDB2, RDH11, NOL9, LGALS9C, SPINK1, PMPCB, ZSCAN26,
F12, FRMD4A, TAL2, STX5, GLIS1, ABCA10, CENPW, ARL5A, SPTY2D1, SLCO1B1, OR9H1, EVI2A, RPS29, DNAJB12, PCDHA13, DEFB114, PLD3, TGM3, ATAT1, C4BPA, TMEM54, VIPR1, VPS29, COL21A1, TUBB,
MDC1, SPIRE2, MARK1, ZWILCH, DNAJB6, SCNN1D, H2AC25, H2BC26, TRAT1, RMP64, INSL6, AK9, MAP3K19, RGMB, ZC3H13, FAM90A17, FAM90A16, FAM90A9, FAM90A8, FAM90A18, EXOSC4, PLEKHG1, CCDC28A, IGSF8, ACTN1,
CEP250, NSMF, PCDHGB3, NUBP2, TIMM29, SPDYE17, ERLIN2, HAO1, RPF1, TNNT1, OR7D2, OR52W1, EIPR1, PTPN21, ZNF615, SFTPA1, OR2M3, BCR, RELA, VKORC1, POLR3H, SELENOF, TMEM167A, F9, FAM124B,
RGS21, GAB4, SPACA3, GLOD4, MRM3, TM4SF20, PPP1R9B, NREP, GDNF, NXT2, FIG4, TCEAL2, ASCL3, SPANXA2, STING1, EIF5B, VSTM5, AP5S1, LRRIQ3, FPGT, SAP30BP, RECQL5, ZNF670, POLK, BMX,
CNTRL, FBLN5, ZNF251, STK4, RBBP5, CASP8AP2, LIPN, PARL, LPL, PDE4DIP, NUP54, SERPINA2, PRIMPOL, RPL41, PCSK1N, SATL1, ZNF711, FANCI, SMUG1, CYP26B1, SRGAP2, CD9, ITGB2, GNRH2, NUDT16,
ERLEC1, NMD3, PLP2, OXTR, TNFSF18, PMF1-BGLAP, RSPO3, CFAP73, DEFB119, GCA, PSMA8, SENP8, IMPG2, EMC1, NAA35, PRRG4, CCDC116, ZNF404, KLRG1, SCGB3A2, DMTF1, POLR2K, MYO1D, DUS2, SCYGR6,
RFTN2, OLFM4, FAM135A, TERF1, POLR1B, DGKA, CA3, TMA16, PDE1B, MAPRE2, TMEM205, RAB3D, SRY, DSCAM, MEIOB, LGALS3, BBC3, SRGN, ZCCHC10, CYB5R4, DPM1, MOCS3, KLC1, PGAP1, GOLGA8B,
DFFB, NMI, ZNF266, VRK1, DBNDD2, BEST3, MRS2, PSMC5, RAB3GAP1, SOBP, CPA4, CDH24, WNT16, NFKB1, RFLNB, MCOLN2, ACSM1, RMI1, IL9R, SZT2, MED8, MMACHC, VCPKMT, DNAI2, CCL17,
FBXO38, EIF4G3, GPATCH1, ARHGEF5, BTAF1, GTF2H1, TASL, OR5M10, IL4I1, CEP41, RPS6KB1, TUBD1, ALG12, POF1B, AKR1B10, OR10G6, GPR12, ZNF521, FAM90A15, FAM90A20, FAM90A5, FAM90A13, FAM90A14, FAM90A3, SSX2,
COL19A1, PCM1, FAM111A, KRT13, ZNF626, CENPS-CORT, KRTAP5-1, MAST4, GRIA4, SHOX, TP53RK, IL3RA, DHX58, SYNGR3, HLA-C, APOL6, AP5Z1, NPL, KRTAP6-1, SMARCD1, TMED7, RSPH14, GTF2I, PARP12, FYCO1,
SDR39U1, KDM5B, TRIM26, NFAT5, RFX5, APH1A, ADAMTS7, PSPC1, CLCN3, NEK1, CENPN, CNTN3, SRSF4, MED23, ENPP3, AFM, SLC39A10, CMYA5, H2BC5, RHEBL1, LASP1, DMXL2, MAGOHB, NOTCH1, ZNF484,
PSMB1, BCLAF1, SETD4, C1GALT1C1, ZNF426, VIPR2, CFI, TMCC2, NSUN6, ARL5B, FBXO46, EXOC6, PRR29, MED25, PNPO, CDC25A, DROSHA, AKAP11, KRTAP10-11, SECTM1, HNRNPA0, KCNH4, PAX4, ZFP30, TNF,
PRKACG, SLC41A2, KCTD15, SCRN2, GOLGA8K, RBMY1F, RBMY1E, RBMY1D, PPP6C, PCDHA12, NRP2, RAB33A, INPP1, UCHL5, FAM178B, C1QTNF6, GON4L, SYT12, LONRF3, HSPB6, TMED8, SAMD15, SPATC1, NOL8, IGHMBP2,
MRPL21, ETV5, AQP9, TRPS1, GOLGA6A, GOLGA6L7, SPANXN2, OR2A2, SC5D, CCDC77, KDM5A, KTI12, SYF2, GTF3C3, UXT, LYSMD1, BPHL, SCRN3, CIRSR, ASH1L, MSTO1, TYRO3, PLK3, RNF138, SLAMF7,
PKN2, SPAG1, RPL23, LDHD, NAA60, TMEM50A, RSRP1, EIF5, HLA-DQB2, RPTOR, TBXAS1, TRAPPC14, WDR5B, LDHA, TSPAN18, RPS7, GLO1, ZNF883, COL12A1, MS4A3, CWC25, SLC37A3, PCDHGA5, CHRNA6, KCNIP4,
ESPL1, CCDC112, TUBA1A, XRRA1, SPCS2, SNX20, LARP7, ZGRF1, ZNG1E, ERAP1, TTPA, MIER3, PIP5K1B, TIGAR, NAIP, ATP8A1, RO60, TMEM186, ADGRB3, SYTL3, ARMC8, CD1E, ACVR2A, WDR4, MUL1,
MUC7, PIEZO1, CXCL1, MTIF3, HEYL, LRRC72, GABRA1, TXNDC12, DBF4, RPS20, IFNB1, ENTPD1, LSR, WSCD2, ZNF623, PSD4, MBTD1, TRAF7, HEPH, DSN1, TNFAIP3, PIK3C2G, PLA1A, CD200, MRPS7,
HLA-DRB3, OTUD5, GPR34, KDM2B, MAML2, MRPL13, MTBP, TIGD1, EIF4E2, DTWD1, FAM227B, UNK, RORB, FOXD3, RPS18, ZNF415, SFTA2, CHST10, UBL4A, SLC25A31, MIPEP, ZNF202, TAF10, HOXA10, HOXA10-HOXA9,
PARP15, SMOX, CCDC169-SOHLH2, DCTN5, PALB2, RAET1E, PUF60, STIMATE, STIMATE-MUSTN1, ACRBP, SENP7, EEF1G, CCDC80, IPO4, PCBP1, ODAD4, CCL3, FGF9, SDHD, TIMM8B, SERPINB11, RPGRIP1, GNGT2, ZNF726, HEPHL1,
ZNF675, PRRX2, ABCD1, MAP2K5-DT, LYRM1, OR1B1, FAM151B, LRP2, PPM1N, THUMPD2, NYX, ATP5F1D, TRAF5, CCNG2, FAM76A, SHOC2, LYPD4, TBK1, PRMT6, NUDT8, ABHD17C, TCERG1L, ZNF225, TNR, BHLHE41,
TOMM7, CLSTN1, UTY, PLOD2, ZNF284, ZNF649, NR2C2, RPP38, BCDIN3D, OOSP4B, PXMP2, RBM43, CCDC93, HPS3, TMEM45B, CENPK, PPWD1, NUP98, PGAP2, PDCD6IP, CSKMT, HSD17B4, HNRNPA3, EXTL3, HSPA8,
VRTN, ABCD4, PCDHGA3, NAA15, CABS1, TSPAN19, TLCD3A, MYRIP, CARNS1, POLR2E, PRPF19, COG1, MAP1LC3C, ASB15, LAMC2, SRSF2, H2AB2, SMAD9, OR4P4, ZNF835, THAP12, GTF2A1, GXYLT2, NENF, RIGI,
ZNF708, SEMA4D, PPM1K, UMAD1, SFT2D3, CLDN25, MTHFD2, GDPD4, H3Y2, SFPQ, CPVL, ZNF160, TRPV4, DDAH1, NRBF2, CLASRP, ZNF213, HSFX1, MIS12, DERL2, TRPC1, PNISR, LRRC1, ZNF761, DUSP28,
EMC4, MLNR, TRMT61A, KAT6A, TFF2, AKNA, SDHAF1, RGPD6, CCNL2, IGF2BP1, OR6N2, HILPDA, INSIG1, ROBO4, SPATA24, GFI1B, TJP2, ZNF2, SLC16A7, NCKAP5, PPP1R2, SCML1, CACYBP, DDX3X, SLAMF1,
NAPEPLD, GSTK1, NME1, MAU2, CYP4Z1, AP5B1, BANP, CBR1, LRRTM3, CRYBB1, YPEL3, CD59, NECAP2, DPP6, PIK3C3, PADI6, VPS54, PELP1, MLLT6, MAP4K2, ZNF841, ZNF432, SYCE1L, KRTAP12-3, SP9,
SPRYD4, VMO1, MAX, B4GALNT3, ZNF836, DSG4, NSF, ARGFX, LALBA, PRDM4, RAB3GAP2, PPP1R16B, ANKRD61, XKR8, NFE2, COPZ1, SUPT20H, ACADM, DHRS7, ZNF101, UBE2B, CDKL3, RNLS, ATP6V1H, MTRES1,
VSNL1, AZIN2, MSANTD5, SRP19, KHDC1L, TLX3, PTP4A1, RARA, EVC2, HAUS5, ANKIB1, LHX1, CCND2, FASTKD5, CCNO, ZKSCAN1, MRPS33, PCDHA7, TLE6, IL17RA, NPIPB13, CDK2, ZNF554, DHRS7C, HNF1A,
ROPN1B, RAMACL, AP4S1, ZNF548, PID1, SHMT1, TBC1D31, OOSP4A, GLRX2, EIF3C, AK8, ANKRD49, MRE11, SLC71A2, M1AP, ZBTB41, GML, HERC2, JKAMP, L3HYPDH, HOOK2, TPD52L3, RSPRY1, PSME3IP1, BCS1L,
ZNF487, GBP4, TYROBP, MDFIC2, AP2A1, ADD2, CHD9, OR5H15, LY6G6F, UGT2B15, POU4F1, ANKS4B, SYNGR4, TMEM143, DLGAP3, ADPRS, IER5, BEND2, RBM8A, CEP192, PCDHB11, HLA-F, CAB39L, MARCHF2, ARID4A,
ARMH4, SERPINB6, DNAAF11, PSG5, SMIM20, GKN2, FAM236C, KRR1, ICAM2, CCDC141, ARMC10, NFKBIZ, EFCAB7, NPIPB9, N4BP2, SNRPE, TAF9B, CKMT2, MIIP, CDR2L, TMEM185A, RPL27A, TRIM66, KXD1, FCSK,
TPR, ODR4, FANCD2, EDNRA, RDH8, NUTM1, NOP10, WDR91, CDKN3, AOC1, ZNF92, STIL, SPARCL1, SIRT7, FAM47C, OR9Q1, NEB, PTMS, CMTM2, CRAMP1, IQGAP3, MFSD11, GOLGA6L2, DDX41, SLC22A9,
SLC40A1, FAM91A1, VPS18, N4BP2L2, PRDX5, EFCAB14, CPQ, SEC24B, LRRC8C, CARS1, NAA25, PRSS58, SRCAP, DEPDC5, ARL15, CYP2A6, ABHD16A, RBM46, VTI1A, DRC5, COLEC12, NAT10, TBC1D2, MKI67, SLC16A13,
ANG, RNASE4, ZNF114, TMEM129, ARAF, ZNF180, OR2W1, MINDY4B, SIGLECL1, SERINC1, USP47, FBXO40, RNF146, ATF7, CLEC4C, TPT1, SLC26A11, RAB10, ING1, MNDA, DNPH1, CCDC186, MOCOS, POLH, KCNV1,
STT3A, TPBG, MSANTD3-TMEFF1, FRMPD3, LILRB4, MARCHF1, PDP2, OR8D1, WAS, YIPF2, GSK3B, SMCR8, TOP3A, MSI2, PPP1R11, TRIM43B, SLC22A25, CEP89, CCDC148, PPM1G, HACD1, STX12, SGMS2, ACBD5, CADPS2,
OR9A2, EBF1, ZNF766, NEFM, ATP1B1, SPRR2A, ZNF394, EVA1A, NOD2, ABCA4, LIPI, CYP2U1, MED11, PIGA, ARMCX6, SIAH3, NOL4L, ARPC4-TTLL3, NSA2, IGFBP6, CSTPP1, METAP1, PGA3, GTPBP1, UBE2D2,
MATK, HBP1, GZMK, MATN2, MTRF1, NEK4, SLC35F6, CENPA, DAZ3, DAZ1, VSIG2, OLFML1, PGCKA1, ART4, UBC, EIF3K, MAP4K1, DMRT3, SIGLEC6, GATD3, RPS10, RPS10-NUDT3, LRPAP1, EIF4G2, TTC23L,
TEX54, NBPF10, HS2ST1, TMCC1, ALG3, EEF1AKMT4-ECE2, EEF1AKMT4, BMP2, SMIM10, ST6GALNAC3, RCOR1, CACNA1C, USP6, PARVG, MLLT11, ARMCX5, CCL5, POC5, RSL24D1, GMNC, RBM39, ASXL2, SPDYE11, SPDYE12, FAM50A,
PPDPFL, PGPEP1L, TOP2B, AQP8, RAP1A, FUT5, SH3GL2, ABT1, ADAMTS14, SEPTIN4, TMEM267, DCP1A, OBI1, AK7, LETMD1, CILP, TMEM63B, SLC22A1, RPL18, ASB18, RIPK4, SEC14L6, CCDC157, ARMH2, INTS2,
TRAP1, AMMECR1, GNG5B, UGT2B7, GPHB5, PARK7, CYP2F1, FAM53B, NAA16, CDC7, ACADVL, OR10R2, SSX5, DPP9, RAP1B, MCM10, MAB21L2, TTF1, NLRP10, RFX8, CDHR1, IL12RB1, OR5AN1, PNRC1, MSRB1,
PTER, LRR1, TNKS2, TRIM39, NBPF19, CCNB3, CYCS, ALDOB, USO1, CCDC27, BOD1L1, TMEM35B, TRMT44, CORO1C, RNF41, ECM1, TIMM10, FOLR2, TOR1AIP1, CCR5AS, CLIC4, PYGO2, PLPP6, TMLHE, DNAJB13,
THUMPD3, CDC14A, DAOA, OR14J1, PCDHA9, PITRM1, FYRD1, CDKAL1, CALCB, RUMY4, TIMD4, CCDC90B, LY6S-AS1, TRARG1, ALKBH1, SLIRP, CLCN4, CREB1, CLCN7, ZNF550, SPDYE16, AKIRIN2, MT1A, ROS1, DPYSL2,
PNMA2, DIAPH2, RAPGEF6, SLC49A3, MRAP2, HNRNPH3, TMEM102, PCDH18, TSPO, TCP11X1, BTN2A2, SIDT1, TAF1C, TSEN15, ZFP92, DRD5, TGM7, PARS2, NDUFA5, OSER1, ZNF45, FAM110B, IER3IP1, DRC11, TBC1D22A,
FASLG, ZNF75A, ARFGAP2, RNASEH2C, SND1, CSTF2T, VCY1B, IFIH1, SPNS1, SERTAD4, OR52E5, PTDSS1, MTERF3, PEAK1, MAN2B2, ANAPC11, DIRAS3, LY86, COL6A3, SPAG16, TRMT1L, UHMK1, FBXL20, ZNF878, GABRB1,
GABRA4, VEPH1, STX8, CFAP52, DHRS3, CHIC2, HOMER2, MTFR2, CNPY2, OSMR, TFRC, MDFIC, SOX9, TSSK2, ZFYVE9, MTF2, EMX2, TP53BP1, BPIFB3, CLN5, NEMP2, JTB, MAP1B, MPZL2, MUC22,
NKX2-8, PDK3, GOLGA8R, GOLGA8O, RAB42, NUBPL, ATP6V0A1, ARPP19, FBP1, TUBB8, MAP3K7, PTGER2, SPPL2B, LSM7, PIGU, CFAP95, BNIP1, KLK9, MCTP2, OR5AK2, KIAA0232, PLPPR4, TAS2R38, BRIX1, HEATR6,
MEI4, FRMD4B, MMP12, ZNF396, TRIM64C, VAMP8, MRPS5, MORN3, BCKDHB, DYRK1A, CHRDL2, SNX27, CDK12, CYLD, FAM209B, SIRT4, NAAA, H1-6, TTR, KRTAP8-1, BMP5, ADAT2, RPL10L, SPRR2D, DNAH9,
EI24, ZFP91, LPXN, FAM25G, PLAAT1, RLIM, TMEM184C, AOAH, DCT, TSHB, ZKSCAN5, VLDLR, PDE4D, NDEL1, CACNA1A, MAGEB10, TAAR2, ARMC3, HOATZ, RGN, PZP, ZNF668, IL36A, SYCP1, TRIM41,
TBX15, USP53, FAM216A, MBTPS1, RDH16, CRCP, TSR1, GID8, TRIM64B, SLC24A4, PRPF3, HSD11B1, HIP1R, MCMBP, SEC23IP, BMP10, CASD1, SLCO1B3-SLCO1B7, ORM1, IFNA1, DRC8, FIGN, CSP2, TIPRL, TBC1D19,
MYL1, MAP4K4, MOV10L1, ADCYAP1, C1D, GCFC2, ZNF830, ATP2B4, CCM2, BRINP2, BRCC3, NOP58, PRR23E, ITPR3, ZNF154, RHOJ, PRTFDC1, OR13F1, MED31, SRGAP1, PLBD1, CENPH, ZNF280B, ZSWIM4, TTC9,
MTR, IL4, MS4A13, XKR7, SOX11, TMPRSS13, RPL17-C18orf32, SNRNP48, BRPF3, DOP1A, SRRM5, NDUFB7, HDGFL1, CORO7-PAM16, XRCC4, IL6, PTGER4, TLX1, AOC3, CWF19L1, DYNLT5, KMT5C, FGA, PLPPR3, DEFB108B,
OCM2, CNGB3, DDX54, RITA1, RRM2, GDPD5, RPS3A, OR13C8, DRD1, STX4, EPYC, COPS8, RIOK2, TMTC2, LANCL2, HAUS1, ATP5F1A, CYP2J2, TSBP1, ATP7A, PGK1, SPATA12, MRPS17, CLINT1, IGSF23,
SPINT4, OR52L1, STEAP2, BRWD3, IFIT5, TTF2, PRRT1B, ING3, LACTB2, CRISP1, OR52N2, PRSS22, RORA, PCDH12, ZNF681, CCNB1, RNF103-CHMP3, CT45A7, HRH4, ZNF417, SPICE1, ETF1, TRAF6, RAG1, THAP10,
TPP2, RPS8, PCDHGA4, PLAC8L1, DAAM2, ELOVL3, ST3GAL6, LACTB, PKD1L1, MTNAP1, EYS, ZNF391, NARS2, RD3L, GANC, C3AR1, PF4V1, RNF32, CWC15, RAD51AP1, USP48, BIRC3, GCM2, RPL26L1, NR4A1,
MOG, CXXC4, SWT1, CCDC81, DEFB132, CCDC163, AEN, EDC3, PDHA2, AHCY, GPS1, MBD4, SAR1B, EDN1, ANO5, WFDC10B, PRAMEF33, CTSK, NANP, THEM6, PPME1, C2CD3, CEP162, GRAMD2B, KRTAP20-1,
SLC8A3, BOD1, GLRA1, ACTL10, RTEL1, STMN3, TAS2R10, GALNT15, ARHGAP11B, ARHGAP11A-SCG5, HIVEP3, FOXN4, FABP9, ACP6, HMGB2, ANKRD53, ZNF665, GPR84, SLC34A1, SCN1A, IL17RB, SPAG5, NFE2L3, USF3, CDH15,
SEC24A, HPS5, PIF1, TIMM9, PIK3CA, KIAA0586, USP26, TMPRSS4, KRT84, ARHGAP28, CACNB3, MED30, HNRNPA1, CBX5, IFNL2, GPR15, OR2V2, MTO1, CGAS, KRTAP13-4, XAGE1A, MRPS21, HDAC2, MMAB, SRL,
KCNV2, SEPTIN7, MEOX1, OR51E1, OTOP3, CENPC, ITLN2, PRPF6, ZFY, SIVA1, SPMIP3, ANKRD45, OR10H2, DEFA1B, DEFA3, DEFA1, RAB29, PDCD4, SPMIP4, MT1M, ZDHHC9, HEXD, CSF3R, EAF1, ACOT8,
ZSWIM3, IFT81, ABHD14A, ATF6, DNAH14, RPL22L1, SYN3, MPP2, ALDH1L1, DNAJC24, DCDC1, OTOR, BCL2L15, ACADL, RNF43, TAF12, GRAMD2A, VASH1, NR3C1, PPID, HLA-DRB1, EEF2K, MAP1S, SLC39A2, KNOP1,
CDKN2B, NCAN, SERPINA7, ODAD1, STOX1, COL26A1, NKX6-1, BPNT1, STAC3, CRTC2, UBE2K, ABCA13, CD1C, OR4C45, ARK2N, ARHGAP11A, TC2N, SLC25A30, IPPK, UGT1A6, KRT1, PDE8B, ZNF519, OR13C3, EEIG2,
CLDN34, MSS51, SLC1A4, PEG10, SSX1, RXFP1, TSPAN4, CCDC83, LYN, PPFIA3, SPATA31D1, ASCL5, HTR3D, LRRC31, UBTFL1, KDM4D, BANF1, TAAR1, RXFP3, GOLM2, GNB4, VPS41, DBF4B, PTMA, FAM240A,
ASGR2, MGAT4C, VPS16, MS4A6A, KRT35, KATNB1, MVP, ZBTB8B, HEBP1, CXCL9, CD37, SPAG11A, SCD, MB, CTNS, AGPAT4, ELAPOR2, ORMDL3, SERPINI1, PDCD10, ZNF215, COPS3, GPX1, IFITM3, FAM171A2,
MZT2B, SGK3, OR1R1, PADI3, RABL2A, CNDP2, STK17B, TAF1A, ITPRIPL1, OR10G4, CPM, SRARP, SPANXN1, AFF4, SLC25A1, EIF1AD, LSM5, AVL9, PPP2CB, ZNF43, ANP32E, RCAN1, PRKAB1, HSF2, MMP7,
CATSPERG, VGLL1, IL20RA, KLHL18, IRF7, DTX3L, INVS, ERP44, XRN1, VPS13C, ELFN1, HLA-E, RAB36, NT5E, TAS2R50, GRWD1, PEMT, NUDCD1, ENY2, ZDHHC11B, KMO, AP3S2, CDYL, RUFY4, FCGRT,
P2RY12, H3-4, GNRHR, ZNF500, KLHL7, KCNJ2, DDO, PSMA5, SCIN, PTH2R, GRIK5, PFDN4, PPP2R5E, CRYAB, RBM19, ATP8B2, CYTH3, BASP1, RSRC1, SLC18B1, ALG8, HDX, USP44, SYNPR, SLC25A36,
MINPP1, DDX42, PISD, RWDD3, SHTN1, SIX1, QRSL1, RTN4IP1, USP6NL, NABP1, REM1, ATXN3, GLT8D2, HCFC2, TMEM41A, E2F3, GPR143, RPS6KA1, USP46, ERCC5, SPANXN3, CDC14C, MDM2, DGCR6L, PCSK9,
INF2, SPECC1, SOX5, IFI27L2, RGS9BP, GRM5, OXGR1, NUDT22, UBE2L6, RBM33-DT, SLC33A2, STYK1, TIMM8A, FPR3, AADACL2, GPR39, NRN1, GSTCD, ABCC6, GTF2F2, DIP2B, TMCO2, COMMD3-BMI1, CCDC184, SLC9C1,
ING4, SBNO2, HAT1, CPSF1, SYTL5, OTX1, FNBP4, RALGAPA1, HEXA, SRSF5, GRK6, UBAP1, NEU3, MRPL14, P2RY10, GAN, TXNRD3, UHRF2, R3HCC1, CRACR2A, ZNF750, BRWD1, TBCCD1, RAB26, APPL2,
LUM, OR5H1, ZC3H7A, CASP1, IFT22, SNAPIN, FXR1, PATL2, B2M, RAB19, ZNF570, CDKN2C, CNGA3, BLM, PAIP1, RPS12, GPR108, ATP2A3, MRFAP1L1, NXPH2, SERINC4, NCF4, MAGT1, CRBN, YME1L1,
ACTR3, MRPS10, CXXC1, RAB27B, EIF2A, PAX3, MKKS, KHDC1, ZNF444, IL1R2, CUEDC1, PIAS2, GPR42, MLLT1, TCP11X2, KLK10, GK, HAVCR1, NUDT3, TAF2, CT45A5, UQCC4, TWIST2, SOCS2, MRGPRX1,
RFX4, VGLL2, MYBPC3, BRIP1, PRSS8, RNF224, ZGPAT, GTF2B, KCNE4, UTP18, BTC, SS18, RPL23A, PCDHGB1, SCGB1D2, CIDEC, NMNAT2, ZNF175, COX5B, DDX24, IL1B, IFI27L1, EIF4ENIF1, THUMPD1, GALR1,
TTC5, TMEM254, CYB5R5, AARS2, KDELR2, ABITRAM, CDX2, RC3H1, OR52B2, H2BC13, ARF3, SERTM2, RUSF1, ARMC7, ATL1, SLC25A53, MAP7D1, IFT122, PPP1R15B, ST6GALNAC5, GORAB, RPRD1A, MBD1, TGFBR1, LIPT1,
TSGA10, FBXW11, ZSCAN10, PNO1, C1QTNF9B, TAFA2, IGFL4, DHX37, RNASEH2B, COQ10B, NUP133, POT1, FAT4, PRR23D2, TUT7, MAPKBP1, PSMF1, RSAD2, SGMS1, DKK2, TENM1, HCAR1, UQCC3, OR5M3, CSRP2,
BAHCC1, RPAIN, MCTP1, HRK, DCAF1, FABP7, SLC36A1, PCDHGB2, PDPR, SRP68, REM2, STAT1, PRSS3, FOXL1, ADAMTS18, FCGR1A, EGLN2, SMAP2, DRAM1, KAZALD1, THAP9, TRIM69, NAT16, TMEM61, TSNAXIP1,
PLCXD2, TLR9, CKB, OR4C3, OR8J3, FARSA, ZNHIT3, RCC2, VPS52, AGMO, F2R, RASSF10, GIMAP8, ABCA6, ATG14, TRMT10C, SOWAHA, ZNF451, KANSL2, TMEM86B, COX5A, MCF2, ALPK1, PROM2, CLPTM1,
CPPED1, H2AC6, THOP1, PCDHGB5, ALDH4A1, PITHD1, MRPL1, LRRIQ1, NOPCHAP1, ZNF454, TMEM69, SCML2, PLCD4, SLC30A4, PRR15L, PDCD2L, SFRP1, PACSIN1, ANGPTL1, COBLL1, FTH1, TAX1BP1, FCHSD2, GNG11, CFHR3,
CFHR4, CHEK2, HSD17B11, GSC, GRAP, ZNF821, RASAL2, KRTAP9-9, LMBRD2, CBLL1, RRP8, ILK, CEACAM18, EMB, NCLN, IL2RG, PCNT, PCMTD1, SMARCAL1, HDDC2, TAS2R46, PACS2, TARM1, ZNF595, GPX2,
ZNF589, OR10P1, SLC13A4, EPDR1, SFI1, NKTR, HNRNPD, SIN3A, ATG2B, EFCAB5, H2AZ1, NUAK2, VPS36, ZNF585A, CDC42EP3, UFM1, PRELP, CTR9, BBOX1, MS4A5, BCO1, UMODL1, MKRN3, CRISP2, CCNJ,
DCBLD2, ENO4, TMEM140, ZNF699, ZNF791, COQ8A, DGAT2, ATRAID, SYCP2L, HUWE1, NGEF, LRATD2, COMMD3, ANGPTL7, NFXL1, RPS19, STK31, NDUFV3, DPPA5, PSMC4, CCNC, CWC27, HLA-G, RSKR, DHX36,
MACROH2A2, SLC25A11, MIXL1, SYT10, DNASE2B, SIRPB1, SYNC, SULT2A1, OR5BS1, SLC6A20, KIF14, MPZL3, UBQLN1, PGM1, TLE2, SCO1, HYKK, PTHLH, ZNF34, DNAJC10, ARID1B, ZPBP2, PYROXD1, NDE1, MARF1

Gene set: IRF4
interferon regulatory factor 4. The protein encoded by this gene belongs to the IRF (interferon regulatory factor) family of transcription factors, characterized by an unique tryptophan pentad repeat DNA-binding domain. The IRFs are important in the regulation of interferons in response to infection by virus, and in the regulation of interferon-inducible genes. This family member is lymphocyte specific and negatively regulates Toll-like-receptor (TLR) signaling that is central to the activation of innate and adaptive immune systems. A chromosomal translocation involving this gene and the IgH locus, t(6;14)(p25;q32), may be a cause of multiple myeloma. Alternatively spliced transcript variants have been found for this gene. [provided by RefSeq, Aug 2010] (NCBI Entrez Gene Database, 3662)
Link: https://ncbi.nlm.nih.gov/gene/3662
